Organism: Caenorhabditis elegans
Source: WormEnrichr library GO Biological Process 2018
Set type: genes annotated to a Gene Ontology biological process

Genes (96):
lgc-51 lgc-31 lgc-30 acr-18 acr-20 eat-2 mics-1 dop-5 eat-18 lgc-6 lgc-24 lgc-58 lgc-48 lgc-50 kcc-2 lgc-21 lgc-53 unc-63 acr-16 acr-17 avr-15 lev-1 acr-24 cab-1 F23C8.13
lnp-1 dop-2 gar-3 pbo-5 cup-4 dlg-1 lgc-38 lgc-43 lgc-42 dop-6 acr-23 lgc-29 lgc-54 sec-8 lgc-5 lgc-47 octr-1 lgc-4 lgc-8 unc-49 lgc-37 lgc-9 gar-2 lgc-57 acr-21
pbo-6 gar-1 acc-2 kcc-3 acr-15 acr-19 lgc-39 dop-1 aex-3 let-413 lgc-36 lgc-28 acr-25 lgc-25 lgc-32 gab-1 lgc-34 lgc-23 lgc-27 unc-2 avr-14 lgc-49 lgc-45 lgc-55 acc-1
lgc-40 lgc-56 lgc-44 acc-3 mod-1 lgc-1 lev-8 lgc-52 lgc-35 lgc-26 lgc-20 lgc-7 ehs-1 unc-64 acc-4 dop-4 pgk-1 lgc-41 kcc-1 exp-1 lgc-46

Gene set: anterograde trans-synaptic signaling (GO:0098916)
